TG(18:3(9Z,12Z,15Z)/18:1(11Z)/22:6(4Z,7Z,10Z,13Z,16Z,19Z))
Homo sapiens, Harmonizome dataset HMDB Metabolites of Enzymes

Link: http://www.hmdb.ca/metabolites/HMDB55216
Set type: metabolite
Association: protein-metabolite associations by manual literature curation
Measurement: association by literature curation

Genes (34):
- APOA1 (apolipoprotein A1)
- APOA4 (apolipoprotein A4)
- APOA5 (apolipoprotein A5)
- APOB (apolipoprotein B)
- APOC3 (apolipoprotein C3)
- APOE (apolipoprotein E)
- CD36 (CD36 molecule (CD36 blood group))
- CEL (carboxyl ester lipase)
- CES1 (carboxylesterase 1)
- CETP (cholesteryl ester transfer protein)
- CPT1A (carnitine palmitoyltransferase 1A)
- CPT1B (carnitine palmitoyltransferase 1B)
- CPT2 (carnitine palmitoyltransferase 2)
- DGAT1 (diacylglycerol O-acyltransferase 1)
- DGAT2 (diacylglycerol O-acyltransferase 2)
- LIPA (lipase A, lysosomal acid type)
- LIPC (lipase C, hepatic type)
- LIPE (lipase E, hormone sensitive type)
- LIPF (lipase F, gastric type)
- LIPG (lipase G, endothelial type)
- LPL (lipoprotein lipase)
- MGLL (monoglyceride lipase)
- MOGAT1 (monoacylglycerol O-acyltransferase 1)
- MOGAT2 (monoacylglycerol O-acyltransferase 2)
- MOGAT3 (monoacylglycerol O-acyltransferase 3)
- MTTP (microsomal triglyceride transfer protein)
- P4HB (prolyl 4-hydroxylase subunit beta)
- PLB1 (phospholipase B1)
- PNLIP (pancreatic lipase)
- PNLIPRP1 (pancreatic lipase related protein 1)
- PNLIPRP2 (pancreatic lipase related protein 2 (gene/pseudogene))
- PNPLA3 (patatin like domain 3, 1-acylglycerol-3-phosphate O-acyltransferase)
- PNPLA4 (patatin like domain 4, phospholipase and triacylglycerol lipase)
- SLC27A1 (solute carrier family 27 member 1)
